# Tgf-beta receptor family (TGF-R)

Organism: Drosophila melanogaster
Source: FlyBase gene groups

Tgf-beta type ii receptors (TGF-RII) (2):
put, wit

Tgf-beta type i receptors (TGF-RI) (3):
babo, sax, tkv

Identifier: FBgg0001087
Parent terms: subgroup of Transmembrane receptors (TM-R); subgroup of Tyrosine kinase-like kinases (TKL)
Child terms with annotated genes: Tgf-beta type ii receptors (TGF-RII) (2); Tgf-beta type i receptors (TGF-RI) (3)
